GO term: peptide noradrenalinyltransferase activity
Species: Gallus gallus
Database: Gene Ontology annotations
Description: Catalysis of the reaction: (R)-noradrenaline + L-glutaminyl-[protein] = 5-(R)-noradrenalinyl-L-glutamyl-[protein] + NH4+.
Identifier: GO:0120298
Parent terms: is a acyltransferase activity, transferring groups other than amino-acyl groups
Aspect: molecular function
Evidence codes: IEA electronic annotation; ISS sequence or structural similarity

Genes annotated directly (1):
- TGM2 (transglutaminase 2): enables, ISS; IEA
